Organism: Xenopus tropicalis
Source: Gene Ontology annotations
Aspect: molecular function
Evidence codes: IBA biological aspect of ancestor; IEA electronic annotation

Genes annotated directly (2):
- mif (macrophage migration inhibitory factor): enables, IEA; IBA
- ddt: enables, IBA

GO term: phenylpyruvate tautomerase activity
Catalysis of the reaction: keto-phenylpyruvate = enol-phenylpyruvate.
Identifier: GO:0050178
Synonyms: phenylpyruvate keto--enol tautomerase activity; phenylpyruvate keto-enol-isomerase activity; phenylpyruvic keto--enol isomerase activity
Parent terms: is a intramolecular oxidoreductase activity, interconverting keto- and enol-groups
